abnormal dendritic cell morphology
Mus musculus, Mouse Genome Informatics, Mammalian Phenotype annotations of single-gene genotypes

any structural anomaly of a cell of hematopoietic origin, typically resident in particular tissues, specialized in the uptake, processing, and transport of antigens to lymph nodes for the purpose of stimulating an immune response via T cell activation

Identifier: MP:0005461
Parent terms: is a abnormal professional antigen presenting cell morphology; is a abnormal leukocyte morphology
Child terms with annotated genes: abnormal plasmacytoid dendritic cell morphology (29); abnormal myeloid dendritic cell morphology (29); abnormal dendritic cell differentiation (16); abnormal dendritic cell number (119)

Genes whose perturbation gives this phenotype (14):
- Cd83 (CD83 antigen): Cd83<anu>/Cd83<anu>
- Flt3l (FMS-like tyrosine kinase 3 ligand): Flt3l<tm1Imx>/Flt3l<tm1Imx> PMID:10828034
- Ikzf1 (IKAROS family zinc finger 1): Ikzf1<tm1(Pax5)Mbu>/Ikzf1<tm1(Pax5)Mbu> PMID:12479824
- Jak3 (Janus kinase 3): Jak3<tm1Ljb>/Jak3<tm1Ljb> PMID:16020505
- Marchf1 (membrane associated ring-CH-type finger 1): Marchf1<tm1.1Sish>/Marchf1<tm1.1Sish> PMID:17255932
- Mir142hg (Mir142 host gene (non-protein coding)): Mir142hg<Gt(IST11580H2)Tigm>/Mir142hg<Gt(IST11580H2)Tigm> PMID:24352241
- Oxsr1 (oxidative-stress responsive 1): Oxsr1<tm1.1Arte>/Oxsr1<+> PMID:22648948
- Plcg2 (phospholipase C, gamma 2): Plcg2<tm1Jni>/Plcg2<tm1Jni> PMID:20111715
- Rfx5 (regulatory factor X, 5 (influences HLA class II expression)): Rfx5<tm1.1Ifo>/Rfx5<tm1.1Ifo> PMID:9491996
- Rras (RAS oncogene related): Rras<tm1Itl>/Rras<tm1Itl> PMID:22174156
- Runx3 (runt related transcription factor 3): Runx3<tm1Yg>/Runx3<tm1Yg> PMID:14765120
- Unc93b1 (unc-93 homolog B1, TLR signaling regulator): Unc93b1<3d>/Unc93b1<3d> PMID:20457904; Unc93b1<tm1(KOMP)Vlcg>/Unc93b1<tm1(KOMP)Vlcg> PMID:24778236
- Was (Wiskott-Aldrich syndrome): Was<tm1Sbs>/Was<tm1Sbs> PMID:19805221; Was<tm1Itl>/Was<tm1Itl> PMID:19805221; Was<tm1Itl>/Y PMID:19805221; 3 more
- Zbtb46 (zinc finger and BTB domain containing 46): Zbtb46<tm2.1Mnz>/Zbtb46<tm2.1Mnz> PMID:22851594

Further genes annotated to more specific terms (127):
1700016L21Rik Abcg1 Ada Ahr Aire Arhgef1 Arpc1b Azi2 Bach2 Batf3 Bcl11a Bcl3 Camp Ccl2 Ccr2 Ccr6 Ccr7 Cd207 Cd302 Chd9 Ciita Clec4a2 Clec4d Clec4e Col10a1
Csf1 Csf1r Cx3cr1 Cxcr2 Cyp19a1 Dph6 Duoxa2 F2rl1 Fcer1g Fcgr1 Fgl2 Flt3 Foxp3 Fpr2 Gmds Gpa33 Gpr183 Hbs1l Hpse Ifih1 Ighg2c Ighm Il10 Il13 Il15
Il18 Il1rn Il2rg Il34 Il36g Il4 Inpp5d Irf4 Itgam Itgax Itgb2 Itgb6 Klra17 Lair1 Lgr5 Lmbr1l Lyn Map3k14 Mavs Mfap2 Mgl2 Mmp9 Mycl Myd88 Nfkb1
Nfkb2 Nlrp10 Nlrp1a Nub1 Pclaf Pirb Pla2g2d Pld4 Plet1 Prkce Prkdc Ptpn22 Ptpn6 Ptprc Relb Siglech Sik3 Slamf9 Slc15a3 Spp1 Sppl2a Stard7 Stat2 Stk4 Tarm1
Tcf3 Tgfb1 Ticam1 Tlr8 Tmem127 Tmprss6 Tnf Tnfaip8l2 Tnfsf11 Tnfsf15 Tnip1 Traf3ip2 Traf6 Trappc9 Trpm4 Ttc7 Tyk2 Tyrobp Uaca Vdr Vps13a Wbp1l Wdfy4 Xcl1 Xcr1
Xrcc5 Zdhhc2
